succinate-CoA ligase (ADP-forming) activity
Gallus gallus, Gene Ontology annotations

Catalysis of the reaction: ATP + succinate + CoA = ADP + succinyl-CoA + phosphate.

Identifier: GO:0004775
Parent terms: is a succinate-CoA ligase activity
Aspect: molecular function
Evidence codes: IBA biological aspect of ancestor; IEA electronic annotation

Genes annotated directly (3):
- SUCLA2 (succinate-CoA ligase ADP-forming beta subunit): enables, IEA
- SUCLG1 (succinate-CoA ligase alpha subunit): enables, IEA; IBA
- SUCLG2 (succinate-CoA ligase GDP-forming beta subunit): enables, IEA
